PHENFORMIN HYDROCHLORIDE
Homo sapiens, DGIdb

Targets (4):
- AR (androgen receptor): DTC
- NFE2L2 (NFE2 like bZIP transcription factor 2): DTC
- PPARA (peroxisome proliferator activated receptor alpha): DTC
- RORC (RAR related orphan receptor C): DTC
